# TMEM189-UBE2V1

Organism: Homo sapiens
Source: miEAA, NPInter mature

microRNAs (29):
- hsa-miR-508-3p
- hsa-miR-542-3p
- hsa-miR-664a-3p
- hsa-miR-4299
- hsa-miR-485-3p
- hsa-miR-502-3p
- hsa-miR-1207-3p
- hsa-miR-518a-3p
- hsa-miR-744-3p
- hsa-miR-26a-1-3p
- hsa-miR-26a-2-3p
- hsa-miR-1227-3p
- hsa-miR-23a-3p
- hsa-miR-29c-3p
- hsa-miR-4326
- hsa-miR-29a-3p
- hsa-miR-370-3p
- hsa-miR-610
- hsa-miR-922
- hsa-miR-29b-2-5p
- hsa-miR-1248
- hsa-miR-181b-3p
- hsa-miR-601
- hsa-miR-4257
- hsa-miR-548p
- hsa-miR-3120-3p
- hsa-miR-23b-3p
- hsa-miR-3065-3p
- hsa-miR-501-3p
